Organism: Homo sapiens
Source: MSigDB 2026.2.Hs, Human Phenotype Ontology

Members (13):
AXIN1, CD109, CDC42BPB, EMILIN1, F2, F8, GGCX, GP1BA, GP1BB, ITGA2, ITGA2B, ITGB3, VKORC1

Gene set: HP_CEPHALOHEMATOMA
Cephalohematoma. Hemorrhage between the skull and periosteum of a newborn resulting from rupture of blood vessels that cross the periosteum. [https://orcid.org/0000-0001-5208-3432]
Exact source: HP:0012541
